# medium-chain fatty acyl-CoA dehydrogenase activity

Organism: Xenopus tropicalis
Source: Gene Ontology annotations
Aspect: molecular function
Evidence codes: IBA biological aspect of ancestor; IEA electronic annotation

Catalysis of the reaction: a medium-chain 2,3-saturated fatty acyl-CoA + H+ + oxidized [electron-transfer flavoprotein] = a medium-chain trans-(2E)-enoyl-CoA + reduced [electron-transfer flavoprotein]. A medium-chain fatty acid has an aliphatic tail containing 6 to 12 carbons.

Genes annotated directly (1):
- acadm (acyl-CoA dehydrogenase medium chain): enables, IEA; IBA

Identifier: GO:0070991
Synonyms: MCAD activity
Parent terms: is a acyl-CoA dehydrogenase activity
